melanotic encapsulation of foreign target
Drosophila melanogaster, Gene Ontology annotations

Formation of a multilayered, melanized sheath of cells around a foreign invader.

Identifier: GO:0035011
Parent terms: is a melanization defense response; is a encapsulation of foreign target
Aspect: biological process
Evidence codes: IEA electronic annotation; IGI genetic interaction; IMP mutant phenotype

Genes annotated directly (31):
- Als2 (Amyotrophic lateral sclerosis 2): involved in, IMP PMID:21947570
- aPKC (atypical protein kinase C): involved in, IMP PMID:21947570
- Cdc42 (Cell division cycle 42): involved in, IMP PMID:21947570
- Cdk5 (Cyclin-dependent kinase 5): involved in, IMP PMID:21947570
- Cdk5alpha (Cdk5 activator-like protein): involved in, IMP PMID:21947570
- DCTN1-p150 (Dynactin 1, p150 subunit): involved in, IMP PMID:21947570
- DCX-EMAP (Doublecortin-domain-containing echinoderm-microtubule-associated protein): involved in, IMP PMID:21947570
- Dhc64C (Dynein heavy chain 64C): involved in, IMP PMID:21947570
- dia (diaphanous): involved in, IMP PMID:21947570
- Eb1 (Eb1): involved in, IMP PMID:21947570
- Elp6 (Elongator complex protein 6): involved in, IMP PMID:21947570
- Eph (Eph receptor tyrosine kinase): involved in, IMP PMID:21947570
- Ephrin (ephrin): involved in, IMP PMID:21947570
- Exn (Ephexin): involved in, IMP PMID:21947570
- Flo2 (Flotillin 2): involved in, IMP PMID:21947570
- Itgbn (Integrin betanu subunit): involved in, IMP PMID:21947570
- LanA (Laminin A): involved in, IMP PMID:21947570
- Nrg (Neuroglian): involved in, IMP PMID:19320973
- PPO1 (Prophenoloxidase 1): involved in, IEA
- PPO2 (Prophenoloxidase 2): involved in, IGI with PPO3 PMID:26437768; IEA
- PPO3 (Prophenoloxidase 3): involved in, IGI with PPO2 PMID:26437768; IEA
- Pten (Phosphatase and tensin homolog): involved in, IMP PMID:21947570
- Rac1 (Rac1): involved in, IMP PMID:21947570; IEA
- Rac2 (Rac2): involved in, IMP PMID:21947570; IEA
- RhoBTB (Rho-related BTB domain containing): involved in, IMP PMID:21947570
- RhoGEF3 (Rho guanine nucleotide exchange factor 3): involved in, IMP PMID:21947570
- RhoL (Rho-like): involved in, IMP PMID:21947570
- Shc (SHC-adaptor protein): involved in, IMP PMID:21947570
- Spn27A (Serpin 27A): involved in, IMP PMID:12408809
- Vav (Vav guanine nucleotide exchange factor): involved in, IMP PMID:21947570
- Zir (Zizimin-related): involved in, IMP PMID:21947570
